Organism: Homo sapiens
Source: GTRD 20.06
Method: at least one ChIP-seq meta-cluster of the factor in the promoter, -1000 to +100 bp from the transcription start site

Bound genes (661):
ENSG00000248394, ENSG00000281273, AL445288.1, DGCR8, LOC101928782, AP1S3, HMGB3P22, MSX1, SLC35F5, PPIL4, LINC00606, FAM99A, KSR1, PWP1, LOC100422398, PGS1, HPYR1, PKMYT1, PLAGL1, SLC35E1, UBN2, PKD1L1, ZFAND2A, OTOP1P1, RHBDF1,
IFT52, RASL12, RNU6-638P, RBM42, WIZ, SAXO1, LZTR1, MRPL55, SLC5A1, BDP1, FLII, ENSG00000236121, NCAM1-AS2, NOLC1, HSPA12A-AS1, C19orf25, AC233701.1, LOC124904154, ESPNL, AC246787.2, NCKAP5-AS2, FBLN1, GRM4, MMP16, BX927359.1,
RNU6-1232P, ENSG00000105793, GNG4, ITGBL1, MED9, RNF150, POLR3F, RAI1, NPHP1, TRUB1, AC120498.6, RNVU1-1, PSD2, RIN1, IGLV3-6, FLNB, CNTN5, MMP2, ADAM32, ENSG00000230204, PLEKHF2, ENSG00000235647, TMEM208, LOC100287014, GLOD4,
DHRS1, TSC2, YAP1P1, ENSG00000272710, ENSG00000259239, SSU72-AS1, ORMDL3, CADM1, ATXN1L, GPAM, PITRM1, MAP2K3, ARMC9, NCBP2AS2, KLC4, CACTIN, KCNAB2, SNORD55, COPS7A, SEPTIN7P2, SEMA6A-AS1, VARS1, FAM86MP, DZANK1, IGHD1-1,
SPMIP5, PIGG, DNAAF19, SNORA68B, LAMA5, FRRS1L, HR, ENSG00000229204, RUNX3, CALN1, AKR1E2, ANAPC2, ENSG00000260404, ADAR, LINC01264, INPP5D, AC120498.2, CGN, LRRC10B, PALM2AKAP2-AS1, ENSG00000270713, QTRT2, FBXL16, RAPGEF5, ENSG00000236818,
TOX-DT, LINC01347, SRRD, CCDC124, MRGPRF, RMDN1, IGHMBP2, DNAH17, GTF2H3, TESMIN, HDGFL3, TBX18, CINP, AC005324.5, C11orf24, MTREX, AGTR1, ENSG00000166984, FIRRE, C1D, PABIR1, HPS4, POU5F2, SLC25A34, OFD1P17,
LARP4B, CTNNBIP1, GMIP, MAPK8IP3, ADTRP, ABCA3, CDX1, SECISBP2, ENSG00000238108, LMBR1, BRSK2, TOMM40P4, SNED1, MRPL57P3, GPR148, SSU72, RAPGEF3, LYPD3, MAS1LP1, ECE2, ENSG00000280087, LOC101929270, LOC101927237, MAMLD1, TFAP4,
DHRS2, AC090844.2, ZFR, CIDECP1, GNAS, GPR78, WDR13, NDUFB6, ENSG00000253695, ZNF614, SPTAN1, ZNF785, TMC6, POP4, FLYWCH1, DYNLT2, PPIG, HSF2BP, ENSG00000230185, DNAJC30, ACOX3, TTYH1, RNF166, AGRN, STEEP1,
AL157871.5, B4GALT7, AC112503.1, CLN6, PFAS, HYOU1, ENSG00000269921, EHMT1, AOPEP, C6orf62, RILPL1, ITSN1, HAUS5, ZNF496, TSN, RPS6KB2, ENSG00000180385, SERPING1, RPH3A, TWF1, FAM187A, TBL3, LINC01586, SLC38A3, ARHGEF40,
FAM124B, FBXW7, CCNA2, AARS1, RNU1-32P, LRRC40, CNOT7, ENSG00000268061, ENSG00000277602, ELOC, RGMA, MAN1B1, TFPT, PABPC1L, MIR4478, ZNF721, GATC, HGS, AL390860.1, LRRC49, LOC101928499, TMEM132D-AS1, SGSM2, LINC02609, PRTN3,
EFTUD2, MIR4453HG, RN7SL811P, RNF139, WDR59, EPHA10, ENSG00000235997, CTDNEP1, AC012150.1, FOXL2NB, CWC25, ABR, MED6, TOMM6, METTL4, ACAD9, CIROZ, GSTM5, ENSG00000233183, ENSG00000177418, KIAA1958, ECD, LAMP1, CYBA, CMTR1,
VPS37A, ARHGAP8, SPHK2, AASDH, PCED1CP, WSCD1, VGF, ENSG00000267409, ZFAND2A-DT, C6orf136, PLPP2, SRSF11, MIR6081, QTGAL, WNT7B, EIF2B1, AMZ1, RPS8, FGFR4, ANKRD13D, MLLT6, MED20, RNU6-573P, PARP4P3, SF3B5,
SRC, ABCC5, PRKRIP1, MIR4432HG, TRCG1P, ENSG00000218226, MAGOHB, ARHGAP6, HAUS5-DT, RPL3, ENSG00000260778, SEPTIN5, CARD14, FBXL9P, SV2B, C16orf95, CTDP1, MAPKAPK5-AS1, BAIAP2, BCL9L, TMEM70, ENSG00000225806, COBL, ACTR10, NEIL1,
LOC124905258, ZBTB8B, SLC48A1, ZNF792, SOBP, AP2B1, ARHGAP45, AC004637.1, ERMARD, CCDC68, LINC00174, CWF19L1, DGKD, KCNIP1, CASKIN2, ANKRD18B, NPY5R, AP005264.3, RPL18, TRIAP1, MEG3, ELP5, BMERB1, AL732314.6, PRKCD,
PCSK6, COL23A1, LTBP4, ENSG00000258581, WDCP, RRM1, PELP1-DT, H1-8, NOC4L, PKDCC, DUS2, ENSG00000261239, CRIM1, NUP153, FAM149B1, NUP155, PLAG1P1, MMP17, PHF19, MED16, SENP5, RUNDC3B, CEACAM8, TSPAN18, MFN2,
RMDN3, ENSG00000267125, IST1, ADPGK, NCBP2, SAG, VASH1, ENSG00000223650, CHLSN, MTHFSD, ENSG00000227397, AC007283.1, TRMT61B, SEMA5B, NDC80, ENSG00000256540, FAM237A, AC005381.1, ZNF862, RXRB, MTNR1B, NUBPL, BUD23, AF235103.1, COL7A1,
CTU2, TMEM94, PRPF31, PIWIL1, ENSG00000279011, MRM3, TMBIM6, SNORD83A, ENSG00000280440, SUN1, WDR75, DDX51, ENSG00000260007, ENSG00000242073, PPP2R3B, ITGAX, CYP26B1, GCNA, FANCD2, TBCD, WDR74, DPH3, GRID1-AS2, PHETA2, FLNB-AS1,
TRIO, ENSG00000213962, NOX5, ENSG00000234534, AC090286.1, ENSG00000254553, QARS1, IRGQ, AKT1, ENSG00000239332, RGL3, LONP1, ENSG00000253702, NIBAN3, ANAPC4, KMT2B, OR2W4P, PCDH17, LOC105372295, ZNF710, FTCD, GAREM1, METTL25, SPMIP1, ACSF3,
PLEKHG4B, CRYBA2, TMEM150C, IGHD2-21, ENSG00000275645, EEF1B2P2, TUBA3FP, UPK3B, LCN2, SPESP1, SMG1P7, LINC02179, MIR34AHG, CCDC59, CYP46A1, ACOT7, MIR4727, EHMT2, GTF2IP12, ENSG00000280163, OXNAD1, PELP1, ENSG00000171714, CNR1, SOHLH2,
KCNH2, NXF3, PTBP1, TMEM273, RANBP6, NOL4L, LINC01947, SPACA9, ENSG00000230980, UGT1A4, RRP1B, ENSG00000237264, BAP1, COMMD1, BRD9, REXO1, CHRNA10, RNY4P10, SLC66A2, ZIC3, TRIM29, AF111169.1, HOXD8, BLMH, PTPN11,
AC027088.1, P2RX6, SPTLC1, AC092162.2, PTPN12, USP51, PHF7, RPS6KL1, IPO11, RNU6-1099P, CLPTM1L, RNF139-DT, TCF4-AS1, MAP3K7, ADSS1, ZC4H2, RN7SL685P, LINC01414, ZC3H12D, DPP6, SPOUT1, HDGFL2, PELATON, UNC93B6, TOX,
ENSG00000257155, SLC30A8, NEURL1, TMEM121, FAR2, GDF10, ARHGAP22, ENSG00000255642, MAF, UQCC4, MRPL4, COPS8, UBE2V2, CIRBP, TUBA1C, UNG, GJC1, PCDHA11, CDK18, FBF1, SLC12A5, RAD9A, PLAC9P1, CACNB2, DHRS7B,
ABCB4, ZNF576, CCT4, PNLDC1, CROCC2, TMEM39A, MAPK8IP2, ENSG00000245958, ENSG00000196593, STIMATE, BCR, PLXNA1, DYNC1H1, SNORD46, SLC7A5P1, DNAJB12, CASP4, NOP9, THAP4, ATG9B, MAPKAPK5, AP001107.6, KCNQ2, DDX19A, TUBGCP6,
KPTN, RPN1, ARX, COPS8-DT, TNFAIP8, POM121C, LARP1BP1, INPP5K, ENSG00000272556, ENSG00000267426, RMND5B, SRRM5, EMC3, NHSL1, SOD1, TTC21A, DHDDS, PPP3R2, DCLRE1C, GPAT3, MRPL2, EIF2AK3-DT, CYP2W1, AL442125.2, PKP1,
CSMD2, SSNA1, PPFIA1, CYP2AB1P, AC068473.5, CCDC191, CTDP1-DT, ENSG00000223377, ENSG00000217416, CDK9, MN1, CHMP1B, TENM2, RBM20, AC244517.11, GOLT1A, GARNL3, ARHGAP27, CDK12, OXGR1, MAN2C1, SAXO5, AJM1, RNPS1, PRSS12,
SLC38A6, PRRG3, MRPL9, PINX1, RPL6, NUP214, AC108102.1, SMAD6, ZPR1, TRMT5, TMEM132A, AFAP1L2, CENPW, ENSG00000226557, NSG2, CCDC86, KLHL36, TRMT44, ADAMTS18, LOC102724323, COLEC11, GTF2IRD1P1, AC010969.1, NDUFA10, NR0B1,
SUPV3L1, PRSS16, RAB6A, COX7A2L, RLF, PRICKLE2-DT, BYSL, FLJ30679, OAZ3, RCAN2, RPAP1

Factor: LMTK3 (lemur tail kinase 3)
